# breast cancer, dataset: 066da767ccec805cc483a046190a7d61

Organism: Homo sapiens
Source: Enrichr library Enrichr Users Contributed Lists 2020
Set type: gene lists contributed by users
Resource: https://maayanlab.cloud/Enrichr

Genes (528):
SVIL, GNAL, TMT1A, LMAN2, TSHR, SOX11, CYP2D6, IGHG3, DES, MTCL2, MAGEA11, GP5, FOLR1, CMKLR1, KIR3DS1, TRIM51, KIR2DS2, CCR7, CRY2, LEF1, MAG, CYP3A5, ATRNL1, NCF2, KLRC4,
MYO1B, IGFBP5, PAK2, CPA3, CDR1, KIR3DL2, WNT5A, KLK1, TCF4, MYRF, ABCB4, RIF1, THEMIS2, TRIM77, BUB1, BPNT1, MSTN, KIR2DS4, AAMDC, DKK3, FBXO22, RAB40AL, C1RL, FOXD3, AKAP5,
DUOX1, KIR2DL2, SLC12A1, CYSLTR1, TRIM6, KCNV1, ACVR1B, SERPINA10, KIZ, HDAC11, SLC4A4, SCNN1B, HAS1, HES2, RSAD2, L3MBTL1, SLC19A1, ATXN3, TLK1, ADH1C, KIR3DL1, NTN3, IGHG1, PHOX2A, KLHL28,
CHRM2, OR2W1, CD74, PYY, ACSL5, GABARAPL1, PYY3, VPREB3, KLRB1, FOXD4L6, NEFL, NAB1, BMP2K, AQP4, DSC3, RAP2B, VIPR2, MAGEA8, SLFN12L, LGR5, GIMAP5, SLC11A1, COL6A1, MFAP5, TRIM49,
NRP1, TLR7, CNGA1, RNASE1, WNT1, SOAT2, FAM186A, CD200, DOC2B, SYT12, PARVB, GABRA5, NPC1, UNC5B, NLRP3, CYP2D7, TNFSF11, ARHGAP15, ZNF205, GAS7, FGD2, SFTPB, LDHB, PKNOX2, DISC1,
FOLH1, IFT54, MAGEA9B, UTY, DUSP6, FOLH1B, VSIG4, ADAM20, LDB2, SLC14A1, RAB27B, PRKD1, RAG2, KIR3DL3, MTTP, PNLIPRP1, ROR1, ADCY2, MATN1, GPR37, A2M, MAFF, MEOX2, SP2, MFAP3L,
ANK1, SEMG2, BAZ2A, APOOL, CYP3A43, MAGEA10, CFTR, CNTN5, IGHG4, PTPRD, BORCS6, PNMA2, PLN, PDE1A, RPL5, CFI, FPGT-TNNI3K, MAGEA6, RS1, FOXD4L5, CLDN14, MSMB, IL5RA, KIR3DP1, FOXD4L3,
HNMT, SPATA31F2P, SEC24D, AFF2, TMEM100, SCGB1A1, UTS2, DRC11, TNFRSF25, EEA1, ARHGAP33, IGHD, MTAP, LRRC8B, ACSBG2, MYH1, SBNO2, TRIM51G, NRSN2, USP49, WT1, SIGLEC14, CSGALNACT1, MGAM2, KCNAB1,
PLEK2, NOL7, KIR2DP1, BCO1, LRP12, KRT16, TRIM49B, PAH, CCR3, BMP2, SPO11, HPGD, ANKS1B, RFXAP, KRT83, GYS2, BTC, PTGER3, ARMC8, GPR4, CX3CR1, SMAD1, RUNX1, KIR2DS1, PRKACA,
RARA, CHD9, RECQL5, ZNF780B, CEBPD, ZNF426, GAS2, NEFM, N4BP2L1, VWA5A, SNAPC5, FGB, FOXD4L1, FRY, YES1, OCM, FABP7, PDE3B, ITFG2, GABRP, CD300C, TRIM64B, UTRN, SCG3, TLX3,
CYP20A1, MAGEA4, RABGAP1L, GYPA, RRAD, APOA1, PCSK5, POU2F3, GCM1, KIR2DL1, GABARAPL3, PRMT2, DRP2, SLC26A3, FOXD4, QPCT, CELA2B, ESR1, POSTN, COL3A1, NPPC, SPATA31F1, PITX1, ANKMY1, KLHL3,
HNRNPH1, RAB40A, KLRC2, ADH1B, UCP3, ADAMTS5, ZNF711, SIGLEC5, TMEM209, MED24, GRM1, GIMAP6, ARHGAP6, IGHG2, TRIM43, PNLIPRP2, PIK3CG, SFI1, GIMAP1, ADAM12, LIPE, SH3BP2, TRIM43B, CXCL11, RARS2,
NPAS2, SLC13A3, TAF13, SPAG4, TULP3, ULK4, STK24, GOSR1, CAPN9, SMARCA2, ITGA4, RAPGEF4, HCN2, USP46, PON3, VPS53, SSTR1, DLX5, IQCH, AGTR1, RBM48, ORM2, RAB11FIP3, ATP2B3, TAF6L,
N4BP2L2, CDC14A, RASAL2, B3GALT2, HTR2C, IGHM, GYPB, ECM2, ZNF334, RPLP2, NDUFA5, UNC5C, YOD1, RAB40B, GKN1, HMGN5, APBB1IP, PTHLH, NAT8B, GAB1, DLGAP1, ITGA2B, BLZF1, GYPE, SORCS3,
TRIM64, AAK1, PEX5, MTRF1, ORC4, RECQL4, RGS12, WNT3, CD36, KCNH6, SLC25A4, S100A1, KIR2DL4, ATP8B3, ZNF780A, GABRB2, LHX2, AUTS2, PDZD2, MTRF1L, SEMG1, ART3, P2RX2, TINAGL1, CELA2A,
ZNF407, RAB22A, HSPG2, SLIT3, PNLIP, IL1RN, BLNK, DPYD, MEGF8, TPPP, CCR10, KIR2DL3, FN3K, GPR39, MYRIP, KIR2DS5, CHRM5, MAGEA3, XCL2, ZMYND10, TNNI3K, MED1, TMEM255A, SLC2A14, GPM6B,
CCL15, LEFTY1, EPHX3, TSSK2, TRIM34, DMD, SEMA3D, LEFTY2, JAM3, ICOSLG, SPIDR, IGHA2, ARHGEF4, OR2F1, PFDN6, TRIM49D2, MSX2, LGALS9C, POGLUT1, KIR2DL5A, FCN1, IL9R, ELK3, MAPRE3, CCL23,
DPT, CPN2, KIFAP3, IBSP, TRIM64C, BCL2A1, MS4A3, TRIM49D1, ANTXR1, TFAP4, CACNB4, VCAN, LGALS9B, CFAP46, ACTN2, ZNF136, CACNA1C, PCK1, CACNB2, DMP1, FGF18, FN1, SHOX2, PRDM5, DNAH3,
PNOC, NOX1, KLRC1, KIR2DS3, CD86, ORM1, NLGN3, ELF5, KIR2DL5B, KCNK2, DENND3, KDM5B, ZCCHC24, ANK2, TIAM1, VSX1, CDH16, PBRM1, ADIPOQ, SLC38A4, FUT9, SLC2A3, KIF1A, NAT8, SLFN12,
MYO10, POU1F1, GPRC5B, SSTR2, OMD, CALD1, TMEM47, CPEB3, CD1D, MTOR, AK5, RUFY3, CSN1S1, IGHA1, PDPN, PCCA, TMEM158, EPHB6, KHDRBS2, LAMA2, LGALS9, F2R, RNLS, CRTAM, FOXD4L4,
TRIM49C, OCM2, MBL2, IFI44, MAGEA9, CUL3, ZC3H15, PHF3, ASIC1, GPR17, SLC18A1, MAFK, DOCK9, FCN2, HNF4A, EYA1, CTIF, MMP24, FPGT, BEND5, XCL1, FBXO11, OR2F2, CALCR, ZBTB18,
SIX1, ADH1A, GCM2
